# oviduct ampulla

Organism: Mus musculus
Source: Alliance of Genome Resources curated wild-type expression
Aspect: anatomical structure

Genes expressed here (5):
- Dnah11 (dynein, axonemal, heavy chain 11): (TS28, immunohistochemistry) PMID:12859898
- Mme (membrane metallo endopeptidase): (TS28, RNA in situ) PMID:24855103
- Pcsk1 (proprotein convertase subtilisin/kexin type 1): (TS28, RNA in situ) PMID:24855103
- Pomc (pro-opiomelanocortin-alpha): (TS28, immunohistochemistry) PMID:24855103
- Ric8a (RIC8 guanine nucleotide exchange factor A): (TS28, immunohistochemistry) PMID:26062014

Identifier: EMAPA:38149
Parent terms: part of oviduct
